Set: histiocytoma
Species: Homo sapiens
Database: Harmonizome dataset DISEASES Text-mining Gene-Disease Association Evidence Scores
Description: A neoplasm consisting of histiocytes. Forms include BENIGN FIBROUS HISTIOCYTOMA; and MALIGNANT FIBROUS HISTIOCYTOMA (MeSH) (Experimental Factor Ontology, EFO_0005561)
Set type: disease
Association: gene-disease associations from automated text-mining of biomedical literature
Measurement: association by text-mining

Genes (196):
AK5, CD68, FOXO4, CD34, LYZ, EWSR1, MFHAS1, FUS, TP53, S100A9, MB, MDM2, TSPAN31, ACP3, CALD1, HAVCR1, NUDCD3, MYOD1, HBA1, HBA2, PTPRC, RUSC2, CD163, RUFY3, MYOG,
TRPM3, KRR1, MAPK8IP3, CREB1, GJB6, RIC1, ATF1, WSB2, EDA, NAA11, ITGAD, CREB3L2, F8, PDGFB, CD74, CDK4, NPM3, PIK3C2G, TIPARP, VGLL3, PTER, ALPG, ALPP, ALPL, LPAR5,
ENO2, NAB2, PDGFRB, KRT5, SERPINA1, ZNF395, PRR4, MITF, GDF10, OGA, PSD3, MAP7, TGFBR3, STRBP, MIB1, HRAS, CREB3L3, COL1A1, LRRK1, PPP1CC, FN1, MKI67, NOVA1, RAB40AL, DERA,
MLANA, FUT4, PCNA, PDGFRA, ALK, ANKRD2, TSPAN1, PRKCB, CREB3L4, CAMK1D, PPP1CA, TES, APOD, NDUFAB1, GFAP, BCL2, SLC39A14, STAC, PPP2CA, DLGAP5, CALB2, MVP, BMP2, TNFAIP6, SS18,
HSF2, SH3GL2, BGLAP, EZR, CLEC2A, SART1, WEE1, CYTL1, B3GAT1, SIN3A, WRN, KITLG, BMP6, PGM1, TRO, PPARGC1A, KIT, BSG, GUSB, FAS, DDIT3, FSCN3, MELK, TLN1, SCYL1,
KRAS, HMGA2, FSCN2, FLCN, PRKCD, RERE, DLG1, MET, MMP2, THY1, CD248, FGF19, SYP, CD1B, ADD2, PTPRZ1, NFATC2, TRAPPC6B, BGN, CD1C, PDCD1LG2, BAGE2, TLE1, TMEM51, NTRK3,
CD99, TNF, FSCN1, CYS1, ELF3, ETV6, DGCR8, IL1B, MYC, RICTOR, SPAG9, STAT6, KRT17, MAP3K5, FEN1, FOS, BCL3, CSF1, FGF23, PENK, TAGLN, PLIN2, FLT4, ANOS1, AMD1,
CHMP2B, TFE3, SOX10, SPARC, TNFRSF6B, IL6, GADD45A, VIM, HEY2, NF1, EREG, PDGFA, MRI1, CXADR, KRT20, SMUG1, TNFRSF8, PRAME, NRAS, MCF2, AR
